# peptide:proton symporter activity

Organism: Canis lupus familiaris
Source: Gene Ontology annotations
Aspect: molecular function
Evidence codes: IEA electronic annotation; ISA sequence alignment; ISS sequence or structural similarity

Enables the transfer of a solute or solutes from one side of a membrane to the other according to the reaction: peptide(out) + H+(out) = peptide(in) + H+(in), up its concentration gradient. The transporter binds the solute and undergoes a series of conformational changes. Transport works equally well in either direction and is driven by hydrogen ion movement.

Genes annotated directly (2):
- SLC15A1 (solute carrier family 15 member 1): enables, IEA; ISA; ISS
- SLC15A2 (solute carrier family 15 member 2): enables, IEA

Identifier: GO:0015333
Synonyms: peptide:hydrogen symporter activity
Parent terms: is a solute:proton symporter activity; is a peptide transmembrane transporter activity
